endophthalmitis
Rattus norvegicus, Rat Genome Database disease ontology annotations

A globe disease that is characterized by inflammation of the inside of the eye.

Identifier: DOID:4692
Synonyms: endophthalmitides; infectious endophthalmitis; ophthalmia; ophthalmias
Parent terms: is a globe disease; is a Eye Infections
Evidence codes: IEP expression pattern; ISO sequence orthology

Genes annotated directly (6):
- Slpi (secretory leukocyte peptidase inhibitor): IEP PMID:18274645
- Fas (Fas cell surface death receptor): IEP PMID:19039600
- Tlr2 (toll-like receptor 2): ISO PMID:19995266; ISO PMID:22163046
- Ifng (interferon gamma): IEP PMID:16544114
- Tnf (tumor necrosis factor): IEP PMID:16544114
- Il1b (interleukin 1 beta): IEP PMID:16544114
